Organism: Homo sapiens
Source: Harmonizome dataset HMDB Metabolites of Enzymes
Set type: metabolite
Association: protein-metabolite associations by manual literature curation
Measurement: association by literature curation

Genes (34):
APOA1, APOA4, APOA5, APOB, APOC3, APOE, CD36, CEL, CES1, CETP, CPT1A, CPT1B, CPT2, DGAT1, DGAT2, LIPA, LIPC, LIPE, LIPF, LIPG, LPL, MGLL, MOGAT1, MOGAT2, MOGAT3,
MTTP, P4HB, PLB1, PNLIP, PNLIPRP1, PNLIPRP2, PNPLA3, PNPLA4, SLC27A1

Set: TG(18:4(6Z,9Z,12Z,15Z)/22:6(4Z,7Z,10Z,13Z,16Z,19Z)/22:5(7Z,10Z,13Z,16Z,19Z))
Link: http://www.hmdb.ca/metabolites/HMDB55528
